# methionyl-initiator methionine tRNA binding

Organism: Drosophila melanogaster
Source: Gene Ontology annotations
Aspect: molecular function
Evidence codes: ISS sequence or structural similarity

Binding to methionine-initiator methionine tRNA.

Genes annotated directly (1):
- eIF2gamma (eukaryotic translation initiation factor 2 subunit gamma): enables, ISS

Identifier: GO:1990856
Parent terms: is a tRNA binding
